Curated Gene Ontology annotations of one organism
Evidence codes: ISS sequence or structural similarity

mitochondrial inner membrane (cellular component, GO:0005743)
- MT-CYB (Cytochrome b): located in, ISS

Organism: Sorex roboratus
